cholesterol binding
Homo sapiens, Harmonizome dataset GO Molecular Function Annotations 2025

Interacting selectively and non-covalently with cholesterol (cholest-5-en-3-beta-ol); the principal sterol of vertebrates and the precursor of many steroids, including bile acids and steroid hormones. (Gene Ontology, GO_0015485)

Link: http://amigo.geneontology.org/amigo/term/GO:0015485
Set type: molecular function
Association: gene-molecular function associations from curated gene annotations
Measurement: association by literature curation

Genes (55):
VDAC2, NPC1L1, GRAMD1C, SOAT2, PTCH1, CD81, TMEM97, SYCP2, NPC1, APOC3, NPC2, APOF, SULT2B1, ABCG1, ERLIN2, OSBPL7, MINAR2, ANXA6, ABCA1, PROM1, CETP, STARD4, ERLIN1, PMP2, GPR155,
OSBPL6, VDAC1, STARD3NL, OSBPL1A, NR1H3, APOA1, APOA2, SYP, GRAMD1A, TSPO, SLC38A9, OSBPL5, CAV1, NFE2L1, OSBP2, OSBPL2, OSBPL3, SOAT1, STARD3, TSPO2, OSBPL8, PROM2, OSBPL10, CD163L1, APOD,
NINJ2, GRAMD1B, STARD5, SIDT1, SCARB2
